# Tetrahydrofolate biosynthesis

Organism: Mus musculus
Source: PANTHER Pathway, Enrichment Map gene sets
Note: members projected from human orthologs

Genes (4):
Gch1, Tyms, Fpgs, Dhfr

Identifier: P02742
